# regulation of T-helper 17 cell differentiation

Organism: Homo sapiens
Source: Gene Ontology annotations
Aspect: biological process
Evidence codes: NAS non-traceable author statement

Any process that modulates the frequency, rate or extent of T-helper 17 cell differentiation.

Genes annotated directly (2):
- BATF (basic leucine zipper ATF-like transcription factor): involved in, NAS PMID:29234109
- JUNB (JunB proto-oncogene, AP-1 transcription factor subunit): involved in, NAS PMID:29234109

Complexes and other annotated entities (1):
- bZIP transcription factor complex, BATF-JUNB: involved in, NAS PMID:29234109

Further genes annotated to more specific terms (26):
ASCL2, BRD2, BRD4, CD69, EP300, FOXP3, IL12B, IL12RB1, IL2, IL23A, IL23R, JAK3, LGALS1, LOXL3, MALT1, MIR21, NFKBID, NFKBIZ, OPA1, RC3H1, RC3H2, SMAD7, STAT5A, TBX21, TNFSF18,
ZC3H12A

Identifier: GO:2000319
Parent terms: is a regulation of immune effector process; is a regulation of T-helper cell differentiation; is a regulation of T-helper 17 type immune response
Regulates: regulates T-helper 17 cell differentiation
Child terms with annotated genes: negative regulation of T-helper 17 cell differentiation (14); positive regulation of T-helper 17 cell differentiation (12); regulation of T-helper 17 cell lineage commitment (15)
